Organism: Caenorhabditis elegans
Source: Alliance of Genome Resources disease annotations
Evidence codes: IEA electronic annotation

Associated genes (1):
- oatr-1 (putative ornithine aminotransferase, mitochondrial): implicated via orthology, IEA based on CAR2 (Sce), OAT (Hsa), Oat (Mmu)

Disease: gyrate atrophy
Progressive, autosomal recessive, diffuse atrophy of the choroid, pigment epithelium, and sensory retina that begins in childhood.
Identifier: DOID:1415
Synonyms: GACR; gyrate atrophy of choroid and retina; Gyrate Atrophy of Choroid and Retina with Pyridoxine-Responsive Ornithinemia; gyrate atrophy of the choroid and/or retina; Gyrate Atrophy of the Choroid and Retina; gyrate atrophy of the retina
Parent terms: is a choroid disease; is a Hereditary Eye Diseases
